Organism: Nakaseomyces glabratus CBS 138
Source: Gene Ontology annotations
Aspect: molecular function
Evidence codes: IEA electronic annotation

Genes annotated directly (1):
- YFH1: enables, IEA

GO term: ferroxidase activity
Catalysis of the reaction: 4 Fe2+ + 4 H+ + O2 = 4 Fe3+ + 2 H2O.
Identifier: GO:0004322
Parent terms: is a oxidoreductase activity, acting on metal ions, oxygen as acceptor
